Organism: Macaca mulatta
Source: Gene Ontology annotations
Aspect: cellular component
Evidence codes: IBA biological aspect of ancestor; IEA electronic annotation

Genes annotated directly (2):
- IL23A (interleukin 23 subunit alpha): part of, IBA; IEA
- IL12B (interleukin 12B): part of, IEA

GO term: interleukin-23 complex
A protein complex that is composed of an interleukin-23 alpha (p19, product of the IL23A gene) and an interleukin-12 beta (p40, product of the IL12B gene) subunit and is secreted into the extracellular space.
Identifier: GO:0070743
Synonyms: IL-23 complex
Parent terms: is a extracellular protein-containing complex
